gga-miR-1788-3p
Gallus gallus, miRDB v6.0

Method: targets predicted by MirTarget, scored from 50 to 100; a score above 80 is most likely real

Predicted targets, score 80 to 90 (75):
RNF152 MOSPD2 ARHGAP29 ROGDI WASF2 NPM3 COPS9 YAF2 AP3B1 B4GALT2 SOCS3 MMADHC DPP9 TGFBR1 DPYSL2 NEURL1B WDR37 SPSB1 EIF1 SLC38A12 GRIN2A AGO3 CKAP2L HEYL MCAT
SBDS PERPB PARD3B RAB5C ATG14 NUDCD1 MTMR9 APBA2 HS3ST3B1L TFDP1 SUN1 TP53I11 CPEB3 ATP6V0E1 NATD1 FLCN LONRF1 COL4A3 ERO1B SLC30A4 KAT2B FAM129A VAT1 SFRP4 ABL1
SDHD FNBP1L MTFR1L GINS3 MTMR12 PDC CLASP1 TMEM184B HMGCS1 PPP6C ERBB4 BET1L TMEM63C SEC61A2 TCF3 RAB11FIP4 TLCD1 CALCA UBP1 TMEM161B CLVS1 B3GALT2 NDFIP2 NEXMIF PRSS23

Predicted targets, score 90 to 100 (40):
ABCG4 ALDH1A2 ANKS1B ARID2 ASCL1 BMP2K CAMSAP2 CCNY CDKL5 COBLL1 COL9A3 DGKD EZH2 FBXO11 GAS1 GRIK1 HN1 IP6K1 JADE2 KLHL15 LY6E LZTS1 MAP3K9 MARVELD1 MTPN
NAT8L PDE3B PDE7A PELI2 RAVER2 RGS20 SCML4 SFXN2 SH3BGRL3 SLC25A36 SLC35D1 SLC39A9 XKR6 YPEL5 ZHX3

Transcript models since retired from RefSeq, score 80 or more (40):
XM_015295253 XM_015289957 XM_015292895 XM_015290307 XM_015294808 XM_004944424 XM_015278324 XM_416334 XM_015278701 XM_015290631 XM_015284716 XM_015295542 XM_015292876 XM_004937554 XM_015296879 XM_015290354 XM_004935624 XM_015274672 XM_004937551 XM_015275351 XM_004942242 XM_015281735 XM_015287695 XM_015299620 XM_015284723
XM_015298208 XM_015298207 XM_015288745 XM_015284705 XM_015295400 XM_015287964 XM_015284714 XM_015284697 XM_003641130 XM_015294874 XM_015300200 XM_015284704 XM_015284710 XM_015275348 XM_004942243
